bounding membrane of organelle
Dictyostelium discoideum, Gene Ontology annotations

The lipid bilayer that forms the outer-most layer of an organelle.

Identifier: GO:0098588
Parent terms: is a organelle membrane
Child terms with annotated genes: Golgi membrane (97); vacuolar membrane (111); endosome membrane (83); transport vesicle membrane (31); Golgi-associated vesicle membrane (20); coated vesicle membrane (45); endocytic vesicle membrane (49); rough endoplasmic reticulum membrane (7); microbody membrane (32); organelle outer membrane (34); cis-Golgi network membrane (1); endoplasmic reticulum-Golgi intermediate compartment membrane (3); esterosome membrane (6)
Aspect: cellular component
Further genes annotated only to more specific terms: 386
Evidence codes: IEA electronic annotation

Genes annotated directly: located in, IEA (4):
rabZ vps16 vps45 vti1A
